Organism: Rattus norvegicus
Source: Rat Genome Database disease ontology annotations
Evidence codes: ISO sequence orthology

Genes annotated directly (31):
- Anxa5 (annexin A5): ISO PMID:19684010
- Apoe (apolipoprotein E): ISO PMID:16079201 | susceptibility, ISO PMID:9512153
- C3 (complement C3): ISO PMID:22174912
- Ccl2 (C-C motif chemokine ligand 2): severity, ISO PMID:20937997
- Ccr2 (C-C motif chemokine receptor 2): ISO PMID:22789920
- Cfi (complement factor I): ISO PMID:23900096
- Crp (C-reactive protein): ISO PMID:17400294 | treatment, ISO PMID:19692124
- Eln (elastin): ISO PMID:22065928
- Fgd6 (FYVE, RhoGEF and PH domain containing 6): ISO from CTD PMID:27089177
- Flt1 (Fms related receptor tyrosine kinase 1): ISO PMID:22868384 | susceptibility, ISO PMID:24812550 | treatment, ISO PMID:20609706
- Gstm1 (glutathione S-transferase mu 1): susceptibility, ISO PMID:28221473
- Gstp1 (glutathione S-transferase pi 1): ISO PMID:28221473 | susceptibility, ISO PMID:22487578
- Gstt1 (glutathione S-transferase theta 1): susceptibility, ISO PMID:28221473
- Htra1 (HtrA serine peptidase 1): susceptibility, ISO PMID:18164066; ISO PMID:22800422
- Igf1 (insulin-like growth factor 1): ISO PMID:12714661; ISO PMID:24106111
- Igf1r (insulin-like growth factor 1 receptor): ISO PMID:12714661
- Igfbp2 (insulin-like growth factor binding protein 2): ISO PMID:24106111
- Il6 (interleukin 6): ISO PMID:22490043
- Kdr (kinase insert domain receptor): susceptibility, ISO PMID:22919317
- Loxl1 (lysyl oxidase-like 1): ISO PMID:21236409
- Mapk8 (mitogen-activated protein kinase 8): ISO PMID:23341606
- Mthfr (methylenetetrahydrofolate reductase): susceptibility, ISO PMID:22065928
- Nos3 (nitric oxide synthase 3): susceptibility, ISO PMID:23276910
- Pdgfb (platelet derived growth factor subunit B): ISO PMID:24334449
- Pdgfrb (platelet derived growth factor receptor beta): ISO PMID:22773904
- Pon1 (paraoxonase 1): ISO PMID:19155603 | susceptibility, ISO PMID:20042177
- Saxo6 (stabilizer of axonemal microtubules 6): ISO PMID:18805803
- Sod2 (superoxide dismutase 2): susceptibility, ISO PMID:18573360
- Tlr2 (toll-like receptor 2): ISO PMID:23946637
- Tlr3 (toll-like receptor 3): ISO PMID:23946637
- Vegfa (vascular endothelial growth factor A): treatment, ISO PMID:23149126; ISO PMID:23745581

Shown not to apply (1):
- Eln : no association, ISO PMID:18326737

Further genes annotated to more specific terms (1):
Il6r

Disease: Kuhnt-Junius degeneration
A form of RETINAL DEGENERATION in which abnormal CHOROIDAL NEOVASCULARIZATION occurs under the RETINA and MACULA LUTEA, causing bleeding and leaking of fluid. This leads to bulging and or lifting of the macula and the distortion or destruction of central vision.
Identifier: DOID:10873
Synonyms: exudative age-related macular degeneration; Exudative Macular Degeneration; exudative senile macular degeneration of retina; Neovascular Age-Related Macular Degeneration; Wet Macular Degeneration; Wet Macular Degenerations
Parent terms: is a degeneration of macula and posterior pole; is a macular degeneration
Child terms with annotated genes: Subretinal Fibrosis (2)
